# purinergic nucleotide receptor signaling pathway

Organism: Gallus gallus
Source: Gene Ontology annotations
Aspect: biological process
Evidence codes: IEA electronic annotation

The series of molecular signals initiated by an extracellular purine nucleotide binding to its receptor, and ending with the regulation of a downstream cellular process, e.g. transcription.

Genes annotated directly: involved in, IEA (8):
- ANO6 (anoctamin 6)
- P2RX1 (purinergic receptor P2X 1)
- P2RX2 (purinergic receptor P2X 2)
- P2RX3 (purinergic receptor P2X 3)
- P2RX4 (purinergic receptor P2X 4)
- P2RX5 (purinergic receptor P2X 5)
- P2RX6 (purinergic receptor P2X 6)
- P2RX7 (purinergic receptor P2X 7)

Further genes annotated to more specific terms (17):
- ADORA1 (adenosine A1 receptor)
- ADORA2A (adenosine A2a receptor)
- ADORA2B (adenosine A2b receptor)
- ADORA3 (adenosine A3 receptor)
- GNAI2 (G protein subunit alpha i2)
- GPR171 (G protein-coupled receptor 171)
- GPR34 (G protein-coupled receptor 34)
- GPR87 (G protein-coupled receptor 87)
- P2RY1 (purinergic receptor P2Y1)
- P2RY12 (purinergic receptor P2Y12)
- P2RY13 (purinergic receptor P2Y13)
- P2RY14 (purinergic receptor P2Y, G-protein coupled, 14)
- P2RY2 (purinergic receptor P2Y2)
- P2RY4 (pyrimidinergic receptor P2Y4)
- P2RY6 (pyrimidinergic receptor P2Y6)
- P2RY8 (purinergic receptor P2Y8)
- PTAFR (platelet activating factor receptor)

Identifier: GO:0035590
Synonyms: purinergic nucleotide receptor signalling pathway
Parent terms: is a cell surface receptor signaling pathway
Child terms with annotated genes: G protein-coupled purinergic receptor signaling pathway (6); G protein-coupled purinergic nucleotide receptor signaling pathway (12)
